Organism: Homo sapiens
Source: Human Phenotype Ontology gene annotations

Genes with this phenotype in their diseases (2):
- CLN3 (CLN3 lysosomal/endosomal transmembrane protein, battenin): neuronal ceroid lipofuscinosis 3 (OMIM:204200)
- TPP1 (tripeptidyl peptidase 1): neuronal ceroid lipofuscinosis 2 (OMIM:204500)

Phenotype: Increased extraneuronal autofluorescent lipopigment
Lipofuscin, a generic term applied to autofluorescent lipopigment, is a mixture of protein and lipid that accumulates in most aging cells, particularly those involved in high lipid turnover (e.g., the adrenal medulla) or phagocytosis of other cell types (e g., the retinal pigment epithelium or RPE; macrophage). This term pertains if there is an increase in the extraneuronal accumulation of lipofuscin (also known as autofluorescent lipoprotein) more than expected for the age of the patient.
Identifier: HP:0003463
Parent terms: is a Increased cerebral lipofuscin
